Organism: Homo sapiens
Source: Harmonizome dataset NURSA Protein Complexes
Set type: protein complex
Association: protein-protein complex associations by identification of protein in complex recovered using IP-MS
Measurement: protein complex by immuno-precipitation followed by mass spectrometry

Genes (372):
TOP2B, TUBB, SRSF2, CDC5L, MED26, UBTF, NOM1, SFPQ, MYG1, ACTB, GTF2I, NOLC1, RPLP0, EML3, PARP1, CNOT2, MED30, CSNK2A1, TMPO, NOP2, DSG1, EPRS1, H1-5, ANLN, GTF2H1,
NONO, TRIP13, WDR5, FLNA, MSH6, MED14, FUS, EIF4A3, ACTG1, RPLP2, DDX23, SF3A1, HSP90AB1, RACGAP1, FNBP4, CDK7, CUL4A, CPSF6, GTF2E2, MTA2, HCFC1, TRIM28, RBM15, HNRNPAB, RFC3,
CNOT3, FIP1L1, AHCY, GTF2H3, HNRNPR, RPS2, HSPA9, U2AF1, RPL15, MED12, RAD23B, KIF2C, CLTC, RPL7A, RBM39, KARS1, H4C4, MED20, LMNA, U2AF2, PCBP2, RRN3, H2AC7, CLASP1, ADNP,
HNRNPH3, AFF4, MRTFB, GAR1, RPS4Y1, ALDH16A1, SF3B2, WNK1, COIL, NES, BCAS2, ACTA1, CD2BP2, KAT7, LUC7L3, PELP1, RBBP4, HDLBP, H1-10, SEPTIN10, ILF2, SF3B3, PRRC2A, RAI1, TAF15,
RPS3, RPL13A, CDC37, POLR1B, EIF4A2, ALYREF, RPL10A, STK4, DDX24, TUBB6, ZNF687, GTF3C1, EHMT2, DDX39A, CUL4B, MEN1, ATE1, SNRPN, KHDRBS1, TRIM21, SPTBN1, CAND1, ABCF1, DDX17, ACTR5,
YBX1, MYH9, DECR1, PRPF6, ERCC2, CAPZB, CNOT10, MAD1L1, DHX15, CUEDC2, ERCC5, SRBD1, CNOT9, GATAD2B, ZGPAT, RPL8, FASN, MATR3, RPL18A, MTA1, AMBRA1, LRRFIP1, HNRNPA3, ANKRD40, IQGAP1,
BAZ1A, SRRM1, SEPTIN8, MARS1, TRRAP, CPSF7, SMARCA2, TUBB2A, PPFIBP2, EEF1A2, LIG3, RPL18, SEPTIN9, CCNH, STK3, SNRNP27, HNRNPH2, RPS8, AHNAK, RXRB, RBM28, RPL21, TUBB7P, DDX21, NFKB1,
SCAF11, RPL6, HSPA6, RASSF3, FTSJ3, WTAP, DDB1, ILF3, RPL3, HSPA2, POLR1A, TEX10, NPM1, PRKDC, ALDOA, SYNCRIP, DDX46, EFTUD2, RPL29, EHMT1, VIM, PCMTD1, GCN1, CSNK1A1, TRIP12,
HNRNPU, SLTM, H1-3, PSPC1, PSME2, TAF6, SEPTIN7, SRSF3, HSP90AA1, DSP, GTF2H2C_2, API5, HP1BP3, BACC1, CLASP2, GATAD2A, HNRNPD, HEATR1, SNRNP40, CHD3, POLR1E, MED1, SART3, MAGED2, HSP90B1,
ZNF512B, RPL17P39, PSME1, TOP1, HDAC1, POLDIP3, KPNB1, USP39, ZMYND8, PDCD10, NHP2, MDC1, RAVER1, RRBP1, SMARCA1, EIF2S1, RFC1, ARHGEF2, RPS4X, RFC2, RPL10, GTF3C3, HSPB1, CNOT7, SF3B1,
CKAP5, RBM25, CMAS, NUMA1, CNOT1, NOP58, HNRNPK, SART1, DHX9, PTBP1, CCAR2, HSPA1B, SNRPB2, RPRD2, PRPF19, BHLHE40, CDK9, TUBA3E, DAAM1, PRPF31, HNRNPUL1, C1orf198, RPL18P4, G3BP1, TUBB3,
EWSR1, DDX3X, MKI67, KIFC1, WIZ, RPL13, THOC6, RPL7, RPL4, POLR1G, MAP1S, SNRPA, SNRNP200, PRPF3, RIF1, GTF3C2, PCBP1, YWHAZ, DDX3Y, ELOA, SNRPA1, HNRNPA0, GTF3C5, HNRNPA2B1, TAF10,
TUBA1C, TOP2A, RUVBL1, GTF2H4, PCMTD2, TCOF1, POLR2E, LARS1, SMARCC2, RBMXL1, RPS6, DDX5, DDX50, LCOR, DKC1, PBRM1, SCYL1, HNRNPA1, BAZ1B, RPL14, RUVBL2, KIF23, GTF2H2B, ACTC1, SET,
CPSF1, PRPF4, JUP, TARDBP, GTF2H2, DIAPH1, POLR1C, CCT2, RFC4, POLR2A, TUBB4B, DIDO1, ACTN4, CNOT12, ACTL6A, DCD, NOP56, SEPTIN2, NUCLEOLIN, EXOSC6, RBMX, PUF60, HSPA1L, XPC, CDC42BPG,
GTF2H5, EEF1A1, HSPA5, HSPA8, H1-1, NMNAT1, RPS9, CNOT11, ERCC3, SCAF8, LUC7L2, CCT3, C4B, PRPF8, HSD17B4, SMARCA5, MNAT1, TOP1MT, HNRNPM, EXOSC1, CHD4, MTHFD1

Gene set: BL1743 (CDK7)
